Organism: Rattus norvegicus
Source: Rat Genome Database disease ontology annotations
Evidence codes: IDA direct assay; IEP expression pattern; IMP mutant phenotype; ISO sequence orthology

Genes annotated directly (53):
- Il2 (interleukin 2): ISO PMID:21734238; ISO PMID:8704686
- Tnfrsf8 (TNF receptor superfamily member 8): ISO from CTD PMID:15322151
- Serpine1 (serpin family E member 1): Treatment, ISO PMID:26414805
- Il17a (interleukin 17A): ISO from CTD PMID:22077062
- Cxcl10 (C-X-C motif chemokine ligand 10): ISO PMID:19218194
- Tfpi (tissue factor pathway inhibitor): treatment, ISO PMID:20037809
- Foxp3 (forkhead box P3): treatment, IEP PMID:22344929
- Cd40 (CD40 molecule): treatment, ISO PMID:18981161
- Hspa8 (heat shock protein family A (Hsp70) member 8): IEP PMID:9557158
- Cx3cr1 (C-X3-C motif chemokine receptor 1): severity, ISO PMID:17264819
- Jak3 (Janus kinase 3): treatment, IMP PMID:11781254; ISO PMID:12010825
- Nr3c1 (nuclear receptor subfamily 3, group C, member 1): treatment, ISO PMID:25843653
- Ccr5 (C-C motif chemokine receptor 5): ISO PMID:19571824
- Mir146a (microRNA 146a): ameliorates, ISO PMID:28853768
- Tp53 (tumor protein p53): ISO PMID:16393253
- Apoa4 (apolipoprotein A4): ISO PMID:19379511
- Ugt2b1 (UDP glucuronosyltransferase 2 family, polypeptide B1): ISO from CTD PMID:19935662
- Tnfsf8 (TNF superfamily member 8): ISO from CTD PMID:15322151
- Icam1 (intercellular adhesion molecule 1): ISO PMID:10051478
- Itga2 (integrin subunit alpha 2): treatment, ISO PMID:11489992
- Faslg (Fas ligand): IEP PMID:10452880; ISO PMID:9404931
- Cxcl11 (C-X-C motif chemokine ligand 11): ISO PMID:19218194
- Ctla4 (cytotoxic T-lymphocyte-associated protein 4): ISO from CTD PMID:14642129 | treatment, ISO PMID:7515723
- Cxcr3 (C-X-C motif chemokine receptor 3): ISO PMID:19218194
- RT1-Hb-ps1 (RT1 class II, locus Hb, pseudogene 1): severity, ISO PMID:12774051
- RT1-A1 (RT1 class Ia, locus A1): IDA PMID:11045643
- Vegfa (vascular endothelial growth factor A): ISO PMID:25759146
- Adipoq (adiponectin, C1Q and collagen domain containing): severity, ISO PMID:21258011
- F3 (coagulation factor III, tissue factor): treatment, ISO PMID:20037809
- Hgf (hepatocyte growth factor): treatment, ISO PMID:11390418
- Sell (selectin L): ISO PMID:21635226
- Ifng (interferon gamma): ISO from CTD PMID:22077062 | susceptibility, ISO PMID:16409297; ISO PMID:19747638
- Gstm1 (glutathione S-transferase mu 1): susceptibility, ISO PMID:20672371
- Cd40lg (CD40 ligand): ISO PMID:12970789
- Hspa1b (heat shock protein family A (Hsp70) member 1B): severity, IEP PMID:18580475
- Fcgr3a (Fc gamma receptor 3A): ISO PMID:20400988
- Mki67 (marker of proliferation Ki-67): ISO PMID:21440078
- Abo (ABO, alpha 1-3-N-acetylgalactosaminyltransferase and alpha 1-3-galactosyltransferase): ISO PMID:3289150
- Fas (Fas cell surface death receptor): ISO PMID:9404931
- Cxcl9 (C-X-C motif chemokine ligand 9): ISO PMID:19218194
- Il10 (interleukin 10): ISO from CTD; ISO PMID:16928315; ISO PMID:23645090; 1 more | disease progression, ISO PMID:19409109 | severity, ISO PMID:9808588 | susceptibility, ISO from OMIM | treatment, ISO PMID:25034146
- Il21r (interleukin 21 receptor): ISO PMID:21596854
- Il1a (interleukin 1 alpha): ISO PMID:23645090
- Lst1 (leukocyte specific transcript 1): ISO PMID:9808588
- Ptpn22 (protein tyrosine phosphatase, non-receptor type 22): susceptibility, ISO PMID:23025987
- Ccr1 (C-C motif chemokine receptor 1): severity, ISO PMID:17641205
- Pik3cg (phosphatidylinositol-4,5-bisphosphate 3-kinase, catalytic subunit gamma): ISO PMID:21402770
- Il10rb (interleukin 10 receptor subunit beta): disease progression, ISO PMID:19409109
- Hspa1a (heat shock protein family A (Hsp70) member 1A): severity, IEP PMID:18580475
- Mthfr (methylenetetrahydrofolate reductase): ISO from CTD PMID:16518429 | treatment, ISO PMID:19005482
- Nod2 (nucleotide-binding oligomerization domain containing 2): severity, ISO PMID:15090455
- Il1rn (interleukin 1 receptor antagonist): ISO PMID:8049450
- Pdgfb (platelet derived growth factor subunit B): ISO PMID:21211989

Shown not to apply (1):
- Il10 : no association, ISO PMID:20195716

Disease: graft-versus-host disease
An immune system disease that is characterized by recognition by mature donor T cells, that contaminate the allogeneic bone marrow, of the recipient's tissue as foreign, causing a severe inflammatory disease characterized by rashes, diarrhea, and liver disease, and that has material basis in an associated with variation in the interleukin-10 gene (IL10) on chromosome 1q32.
Identifier: DOID:0081267
Synonyms: Graft-Versus-Host Diseases; Graft vs Host Disease; Graft-vs-Host Diseases; GVHD; GVHDS; Homologous Wasting Disease
Parent terms: is a immune system disease
